# Diabetes Mellitus, Experimental

Organism: Homo sapiens
Source: Harmonizome dataset CTD Gene-Disease Associations
Set type: disease
Association: gene-disease associations by manual literature curation
Measurement: association by literature curation

Genes (421):
S1PR4, CAV3, CAV1, ACE, PKLR, CYBB, CYBA, HMOX1, PPARA, PPARG, PPARGC1A, GPAM, CYP2B6, AOC3, TIMP2, SERPINE1, FGF21, INSR, S1PR5, S1PR2, AIFM1, CX3CL1, CYP1A1, AGT, TNFRSF1A,
ACOT1, TNF, EDN1, UCP2, BAX, MFGE8, CCL20, ACOX1, NCF1, CHRM2, MMP9, TGFB1, CAT, REN, ICAM1, NEUROD1, IRS1, ATF3, NQO1, SREBF1, CD68, MAP3K5, TP53, VEGFA, MPO,
PTGS2, SIRT1, SNAP25, MMP2, KCNJ11, CASP3, LEPR, CYP4A11, ATP2A2, NOS2, NOS3, CPT1B, CPT1A, FOXO3, IFNG, ADRA1A, PAX6, ESRRA, ATP2A3, ADRB3, ID1, RELA, PCSK2, IGF1, GSR,
FAS, SLC9A3, SLC2A4, IL1B, SLC2A2, PCK1, S100A6, SOD2, HK1, TIMP1, GCK, HSD11B1, PC, PDX1, BCL2, GPD2, MT-CO2, ACSL1, YWHAH, GPX1, NKX6-1, CYP3A5, MT-ND1, STS, SLC9A1,
BDKRB1, PFKM, IAPP, PDK4, BCL2L1, IL6, PRKCD, PRKCA, SOD1, PRKCE, INS, ADIPOQ, NFE2L2, MAPK3, MAPK1, ALB, CCL2, LEP, FOS, FASLG, AKT1, APOE, ACACA, HMGCR, MAPK8,
MAPK9, JUN, VCAM1, CDKN1A, ACTA2, NFKB1, NFKBIA, AGTR1, GCG, CASP9, UCP3, CASP8, LPL, SCD, GSK3B, CEBPA, SPP1, CYCS, FN1, CYP2E1, NOX4, FASN, CREB1, POR, CCN2,
HSPA5, TLR4, EIF4EBP1, G6PC1, EGR1, CDH1, IL1A, COL1A1, NPPB, KEAP1, STAT1, LDHB, DDIT3, NOS1, PRKAA1, MAPK14, AGTR2, ABCA1, HSPB1, AGER, RETN, CXCL8, SMAD3, MMP3, IL18,
APOB, BAD, CXCL12, PARP1, APP, CEBPB, COL4A1, LIPE, MYC, CLDN1, NDRG1, RXRA, HSPD1, IL10, LDLR, CCL5, CALR, ID2, SLC2A1, GPT, HNF4A, FABP4, LIF, CXCL2, GCLC,
XDH, IL4, CPT2, HIF1A, FBP1, TFRC, TFAM, NFKBIB, CDKN1B, IL2, COL3A1, ALAD, MTOR, IKBKB, CXCL10, EDNRA, PPARD, CYP3A4, NGF, HSPA9, CTNNB1, GSTM1, MMP1, TOP2A, APOA1,
OLR1, G6PD, CASP7, RPS6KB1, ADM, STAT3, VIM, NPPA, KNG1, ELOVL6, IL12B, FOXO1, GSTP1, NRF1, TXN, XIAP, ANGPTL4, CSRP3, EIF2S1, GPX3, NPY, TGFB2, UCP1, HMGCS2, SOD3,
MMP13, CXCR4, CRP, TJP1, ACO1, PTGS1, ACADVL, SP1, RPS6, CD36, SLC25A20, ACHE, IL5, CCND1, SCARB1, ARG1, DDIT4, MYH7, IGF1R, TNFSF11, MGLL, ACACB, CTSD, GADD45A, FOSL1,
GHRL, APAF1, AMHR2, COL1A2, ACLY, PINK1, NR3C1, ALDH2, CREB3L3, ST3GAL1, CHUK, ACAT1, SMAD2, GFAP, GSN, AQP7, G0S2, STAR, APOC3, ABCC2, NR1H3, MT1A, RBP4, RAF1, APLN,
TH, PPP1R15A, PTPN1, DGAT2, ELK1, GSTM2, SRC, CCNE1, SELE, SGK1, SORT1, FADS1, LYZ, PECAM1, GLO1, USP4, TRIB3, IGFBP1, NR1I3, HSPA2, HMGCS1, SPARC, GCLM, GAPDH, PRKAA2,
CREBBP, CYP2D6, ACTB, PLAT, ABCB1, ROCK1, MRPL12, CD14, NUCB2, IDH1, CD44, NCF2, S100B, FMO5, PDGFB, TGFBR2, SFTPB, OGDH, RGS2, TNFAIP3, HRAS, TIMP3, CYP7A1, UBE2L3, ITGB1,
TNFRSF11B, BDNF, EPO, AHR, SERPINE2, BBC3, THBS1, ACOT7, VLDLR, JAK2, ANXA5, GSTA4, SNX10, BIRC2, MYH3, NR4A1, CYP1A2, DECR1, SELENOP, IMPA2, HSDL2, PERP, ITGAV, KDR, GYS2,
PCNA, MGST1, CITED2, NAMPT, CLDN4, INSIG1, NR1I2, LCAT, DLG1, ACADM, GLP1R, BID, BAK1, HSPE1, HSP90B1, SLC25A1, EGF, PHLDA1, ALPL, SOCS3, PON2, SNAI1, CCL3, FSHB, PLIN4,
BIRC5, LIPG, HMGB1, AQP1, CTSS, KCNJ8, ENO1, XBP1, EPHX1, IL12A, JUNB, TPM1, CDK2, CNN1, PFKL, ABCB11, CSF2, PRDX2, KLF5, IFNB1, IGFBP5

Link: http://ctdbase.org/detail.go?type=disease&acc=MESH:D003921
